Set: PMC9301135-DataSheet1.xlsx-down Genes After TF pertrubatio-Unnamed 13
Species: Homo sapiens
Database: Enrichr library Rummagene signatures
Study: PMC9301135
Set type: gene sets mined from supplementary tables of open-access papers
Resource: https://rummagene.com/

Labelled down (260):
FGF7 CTPS2 DERL1 FUT4 BCAP31 SURF2 RAB6A CR2 ENAM EXO1 IMPDH1 CLIP4 MGP CDK1 HLA-DOA SIAH1 CYCS FABP9 WASF2 PRSS3P2 ISG15 BMP15 GDPD3 VTI1A RNASEH1
RPL7 ADSS1 TMEFF1 SNTA1 TNFAIP6 SLC33A1 DPH5 ANXA7 HESX1 KIF11 PDIA3 PSMC5 TACC3 ZFP28 SLC10A2 MRPS21 VAX2 NAB2 SNAP25 MYH11 SFXN2 PFDN1 LHX6 NBEAL2 COL15A1
DDIT4 COL2A1 SIVA1 HSPA9 DSG2 NMUR1 UQCRQ PTGER4 P2RY1 RERE LIMD2 C3AR1 EGLN2 RARRES2 OLR1 CD46 GALNT6 SYNRG LMX1B CCR5 ACADL FIGNL1 DCP1A PRSS2 PAX8
CERK METTL8 EPHB2 HOXD1 NDP PLCD1 CHKA MAP1B ACYP2 MRPL35 OCEL1 MARCO PSPC1 PLA2G7 CXCR4 CCL5 PGS1 PGR TEKT1 PFKFB2 RUFY3 CHD1L TRNT1 GADD45G ANKH
MAT2B RBBP4 CDC25C KLRG1 SPINK4 KRT35 SLC2A5 GPC3 CLDN4 NFE2L2 FANCC BNIP1 FRZB NEDD1 CTSC SLC66A3 ATP4A PRR15 POLD4 MSMB EIF4A1 CCDC28B GAPDH RBM4 DMKN
TFAM RNF208 CYP2J2 PGLS GBP2 PRL ARFGAP2 ZBTB22 ZNF354A ZNF18 SERPINF1 CD79B CRLF3 MPZ TFF2 POSTN RPGR RPS6KA2 ELAVL3 CMKLR1 SASS6 SULT1C4 GDF5 NPR1 THAP4
USP42 RPS6KA3 CUL3 TMEM38B LY6G6D NICN1 GTPBP1 MRPL52 POU1F1 SLC9A8 GBP1 NOS1 FIGLA S1PR4 SULT1C3 IL1B LGALS4 ABCB10 ACY1 CDX2 AEBP2 POLK SHISA5 ZFTRAF1 CCN4
GBP3 G3BP1 C1QTNF3 FKBP8 IL6 PARP8 SPRR3 ALDOB SLAIN1 TFAP2B IPO4 SLC35H1 SYNPO SPIC PRSS3 TUFT1 MAP3K11 PON2 MSANTD3-TMEFF1 INPP1 PTPRM SEC23IP GREM1 CDR2L CFH
POLE2 MRPL40 CD68 SHE CNTN4 UHRF1 ZNF841 KLHDC4 KIF3C CHEK1 COPS3 AHSG SOCS2 CAMK2D NCK1 CYP26A1 NPTX1 IFRD2 NEFL HIF3A ZNHIT3 P3H4 MBD3 PAPOLB PIP5K1C
CDKN2B RAB6D CDKN2A SETD1A ZNF836 CYFIP1 NR6A1 PTPN22 COX6A2 NQO1 SACK1F IRS1 CYP1A1 DPYSL4 SPRYD4 PRSS1 NEDD8 INSRR WNT5A NEUROD4 ZNF267 PTPN20 CBL TSPAN33 CCR7
FN1 SERPINI1 RAB6C UXS1 POU3F2 USP12 ETS1 SMOC2 ALDOA CKS2
